Transcription factor: TBX22 (T-box transcription factor 22)
Species: Homo sapiens
Database: ChEA3, Enrichr query co-occurrence library
Content: the 300 genes that most often appear with the factor in gene lists submitted for enrichment analysis

Co-occurring genes (297):
RGS18 CXCL10 CPA4 CDH19 SLITRK2 TINAGL1 NRK LGALS12 VSIG2 CADPS2 OSER1 LRP1B PTP4A3 MOCOS SLC6A2 PCDHB16 MMP13 MMP25 ADH7 FGF10 DLEC1 PMEL TECRL PIWIL1 CD200R1
TRPM2 ISL1 ARHGAP36 EGR2 PLPPR3 AURKB SLITRK1 EGR1 CITED1 TAC1 ALX4 HAS2 CYP21A2 ZIC3 EPHA3 CACNA1A UNC5D RXRG ADGRG2 LPAR1 BHLHE40 KLHL4 DCSTAMP GBX2 CHD6
CAPN6 PCDH11X AKR1B1 C1QTNF3 ERMN FGFR1 PSMA7 NR2F1 CARTPT IL33 CPAMD8 TRPC5 TNMD S100G TAFA1 CNTN4 SALL1 BMPER TRHDE OSR2 COL11A1 TMEM132D IL6 CXXC1 DMD
SMPX PAX9 SLC5A7 LHFPL3 ZMAT4 TENM1 TRIML1 IL1RAPL1 SERPINB8 FMO4 ALX1 OLFM4 SFRP2 RYR1 FOS EYA1 PKHD1 HHAT PENK RELN DLX5 ANK1 GPR50 TBX4 SLC26A4
COLEC10 BTF3P11 LGALSL WT1 SLITRK3 DPP6 LRCH4 GSC SOAT2 NPPC GATA3 CWH43 NPFFR2 PCDH19 GRPR TDO2 INHBA PKHD1L1 CDH17 CXCL13 DUSP4 TBX20 MGAT4C LUM KCNJ2
ADAMTS19 PAPPA2 PTGS2 HOOK2 MYB FEZF2 THSD7B PPARG CNTN5 KIF4A DPYSL2 MID1 BTK PCDH15 MYH8 IL7R ADCY8 NPY2R NEUROG2 DMTF1 CNKSR2 IGSF1 SLITRK6 ROBO2 CLDN8
BRINP3 FZD9 CNTN3 DACH2 AGTR2 VIT RGS4 ATF3 MAB21L2 SEMA3D LIN28B RORB ESM1 NR5A1 RBM46 WNT16 NLRP10 GABRA3 IRS4 CDX4 WIF1 LRFN5 TDRD9 PDZRN4 KDR
CYP2A6 SUCNR1 LHX8 EPHA7 CD36 CNTN6 KHSRP RBM11 DMRT2 DKK1 CFAP47 EN1 PITX2 GLRA2 POU3F4 DCX EGFL6 SOX9 SMOC1 HCN1 WBP2NL ADAMTS1 USH2A NR4A2 AGTR1
TLL1 ARHGAP6 SERPINA7 CCL2 ANKRD1 GSTA3 DUSP29 COLEC11 DLX1 CHRDL1 DCN ABCA13 MYH2 SYT16 VCAN DEPDC1B ATP12A ERBB4 PCDH10 GBP6 CYP26B1 GABRA5 PGR HTR2C PWWP3B
VSTM2A MDGA2 FOXG1 THBS4 RSPO2 MIOX CHODL FANCA CST7 MSC DKK2 IFI44 CNGB3 EPHA5 LRRTM1 LUZP2 FOSB TBX18 UBA2 MYF5 THPO CHRM3 DDR2 TMEFF2 LPAR3
HOOK1 RSPO1 SEMA3E SLC34A2 NPTX2 NXPH1 USP18 SHANK2 GPR101 SOX3 SRPX2 EYA4 PAH NTS C1QTNF1 RSAD2 SOSTDC1 APOD TSLP DPP10 HOXD11 HORMAD1 CASQ2 TNC GC
LPAR4 FST EDNRB TBXT PSMA8 SLITRK5 RGS1 VTCN1 VEPH1 ADGRL3 FGF13 F9 FAM47A EDA2R ZNF711 PABPC5 ARHGEF7 DDX4 CDH18 CDH12 ABI3BP STXBP5L
